# geleophysic dysplasia 1

Organism: Danio rerio
Source: Alliance of Genome Resources disease annotations
Evidence codes: IEA electronic annotation

A geleophysic dysplasia that has material basis in homozygous or compound heterozygous mutation in the ADAMTSL2 gene on chromosome 9q34.2.

Associated genes (1):
- adamtsl2 (ADAMTS like 2): implicated via orthology, IEA based on ADAMTSL2 (Hsa), Adamtsl2 (Mmu)

Identifier: DOID:0111725
Synonyms: ADAMTSL2-RELATED CONDITION; GPHYSD1; Musladin-Lueke syndrome
Parent terms: is a autosomal recessive disease; is a geleophysic dysplasia
